Organism: Homo sapiens
Source: Harmonizome dataset Reactome Pathways 2024
Set type: pathway
Association: protein-pathway associations from curated pathways
Measurement: association by literature curation

Genes (24):
- ABHD17C (abhydrolase domain containing 17C, depalmitoylase)
- PRKCQ (protein kinase C theta)
- ABHD17B (abhydrolase domain containing 17B, depalmitoylase)
- ZDHHC9 (zDHHC palmitoyltransferase 9)
- PRKG2 (protein kinase cGMP-dependent 2)
- ICMT (isoprenylcysteine carboxyl methyltransferase)
- ARL2 (ARF like GTPase 2)
- UBC (ubiquitin C)
- HRAS (HRas proto-oncogene, GTPase)
- UBA52 (ubiquitin A-52 residue ribosomal protein fusion product 1)
- RCE1 (Ras converting CAAX endopeptidase 1)
- RPS27A (ribosomal protein S27a)
- LYPLA1 (lysophospholipase 1)
- KRAS (KRas proto-oncogene, GTPase)
- PDE6D (phosphodiesterase 6D)
- BCL2L1 (BCL2 like 1)
- CALM1 (calmodulin 1)
- GOLGA7 (golgin A7)
- USP17L2 (ubiquitin specific peptidase 17 like family member 2)
- UBB (ubiquitin B)
- FNTA (farnesyltransferase, CAAX box, subunit alpha)
- NRAS (NRAS proto-oncogene, GTPase)
- FNTB (farnesyltransferase, CAAX box, subunit beta)
- ABHD17A (abhydrolase domain containing 17A, depalmitoylase)

Gene list: RAS processing
Link: https://reactome.org/PathwayBrowser/#/R-HSA-9648002
